Organism: Mus musculus
Source: TFLink, small- and large-scale evidence

Targets (1):
- Neurog3 (neurogenin 3)

Transcription factor: Glis3 (GLIS family zinc finger 3)
